positive regulation of cell cycle phase transition
Sus scrofa, Gene Ontology annotations

Any process that activates or increases the frequency, rate or extent of cell cycle phase transition.

Identifier: GO:1901989
Synonyms: activation of cell cycle transition; positive regulation of cell cycle transition; up regulation of cell cycle phase transition; up regulation of cell cycle transition; up-regulation of cell cycle phase transition; up-regulation of cell cycle transition
Parent terms: is a positive regulation of cell cycle process; is a regulation of cell cycle phase transition
Regulates: positively regulates cell cycle phase transition
Child terms with annotated genes: negative regulation of cell cycle checkpoint (4); positive regulation of mitotic cell cycle phase transition (50); positive regulation of meiotic cell cycle phase transition (3); positive regulation of metaphase/anaphase transition of cell cycle (14); positive regulation of cell cycle G2/M phase transition (18); positive regulation of cell cycle G1/S phase transition (29)
Aspect: biological process
Evidence codes: IEA electronic annotation

Genes annotated directly (1):
- ZNF16 (zinc finger protein 16): involved in, IEA

Further genes annotated to more specific terms (60):
- CCNE1 (cyclin E1)
- CPAP (centrosome assembly and centriole elongation protein)
- NSMCE2 (NSE2 (MMS21) homolog, SMC5-SMC6 complex SUMO ligase)
- EIF4G1 (eukaryotic translation initiation factor 4 gamma 1)
- MAPK15 (mitogen-activated protein kinase 15)
- TFDP1 (transcription factor Dp-1)
- AIF1 (allograft inflammatory factor 1)
- FGF10 (fibroblast growth factor 10)
- SASS6 (SAS-6 centriolar assembly protein)
- BIRC5 (baculoviral IAP repeat containing 5)
- CDC25C (cell division cycle 25C)
- LOC110259300
- DDX3X (DEAD-box helicase 3 X-linked)
- NPM1 (nucleophosmin 1)
- VPS4B (vacuolar protein sorting 4 homolog B)
- RB1 (RB transcriptional corepressor 1)
- PLK1 (polo like kinase 1)
- MTBP (MDM2 binding protein)
- RAB11A (RAB11A, member RAS oncogene family)
- STXBP4 (syntaxin binding protein 4)
- CCND2 (cyclin D2)
- SKA1 (spindle and kinetochore associated complex subunit 1)
- DTL (denticleless E3 ubiquitin protein ligase homolog)
- CDC16 (cell division cycle 16)
- RRM1 (ribonucleotide reductase catalytic subunit M1)
- CCND1 (cyclin D1)
- RAD51C (RAD51 paralog C)
- CDC23 (cell division cycle 23)
- CUL3 (cullin 3)
- ANAPC5 (anaphase promoting complex subunit 5)
- LSM11 (LSM11, U7 small nuclear RNA associated)
- MBLAC1 (metallo-beta-lactamase domain containing 1)
- CDC7 (cell division cycle 7)
- STOX1 (storkhead box 1)
- ATAD5 (ATPase family AAA domain containing 5)
- RPTOR (regulatory associated protein of MTOR complex 1)
- SKA3 (spindle and kinetochore associated complex subunit 3)
- ADAMTS1 (ADAM metallopeptidase with thrombospondin type 1 motif 1)
- DYRK3 (dual specificity tyrosine phosphorylation regulated kinase 3)
- DBF4B (DBF4 zinc finger B)
- CDC73 (cell division cycle 73)
- UBE2C (ubiquitin conjugating enzyme E2 C)
- LSM10 (LSM10, U7 small nuclear RNA associated)
- SACK1D (scaffolding CK1 anchoring protein D)
- CDK1 (cyclin dependent kinase 1)
- ANAPC7 (anaphase promoting complex subunit 7)
- CCNE2 (cyclin E2)
- CDK4 (cyclin dependent kinase 4)
- ADAM17 (ADAM metallopeptidase domain 17)
- PAGR1 (PAXIP1 associated glutamate rich protein 1)
- RGCC (regulator of cell cycle)
- CCND3 (cyclin D3)
- PPP1R10 (protein phosphatase 1 regulatory subunit 10)
- CDC25A (cell division cycle 25A)
- KMT2E (lysine methyltransferase 2E (inactive))
- STIL (STIL centriolar assembly protein)
- MAD2L1BP (MAD2L1 binding protein)
- CDC25B (cell division cycle 25B)
- ANAPC11 (anaphase promoting complex subunit 11)
- FBXO5 (F-box protein 5)
